Capsule iModulon
Escherichia coli K-12 MG1655, iModulonDB, dataset modulome

Regulator: RcsAB
Function: Colanic acid capsule synthesis and transport; periplasmic proteins; envelope stress response
Category: Extracellular Structures
Overlap with the known regulon: precision 28%, recall 62%
Method: independent component analysis of an RNA expression compendium
Expression variance explained: 0.37%

Member genes:
- malZ (b0403): maltodextrin glucosidase [Carbohydrate transport and metabolism]
- lon (b0439): Lon protease [Post-translational modification, protein turnover,and chaperones]
- ybcI (b0527): conserved inner membrane protein YbcI [Function unknown]
- ybdK (b0581): carboxylate-amine ligase [Nucleotide transport and metabolism]
- ycfT (b1115): inner membrane protein YcfT [Function unknown]
- rcsA (b1951): DNA-binding transcriptional activator RcsA [Transcription]
- ugd (b2028): UDP-glucose 6-dehydrogenase [Cell wall/membrane/envelope biogenesis]
- wcaM (b2043): putative colanic acid biosynthesis protein WcaM [Cell wall/membrane/envelope biogenesis]
- wcaL (b2044): putative colanic biosynthesis glycosyl transferase [Cell wall/membrane/envelope biogenesis]
- wcaK (b2045): putative colanic acid biosynthesis pyruvyl transferase [Function unknown]
- wzxC (b2046): M-antigen undecaprenyl disphosphate flippase [Function unknown]
- wcaJ (b2047): undecaprenyl-phosphate glucose phosphotransferase [Cell wall/membrane/envelope biogenesis]
- cpsG (b2048): phosphomannomutase [Nucleotide transport and metabolism]
- cpsB (b2049): mannose-1-phosphate guanylyltransferase [Carbohydrate transport and metabolism]
- wcaI (b2050): putative colanic biosynthesis glycosyl transferase [Carbohydrate transport and metabolism]
- gmm (b2051): GDP-mannose mannosyl hydrolase [Nucleotide transport and metabolism]
- fcl (b2052): GDP-L-fucose synthase [Carbohydrate transport and metabolism]
- gmd (b2053): GDP-mannose 4,6-dehydratase [Nucleotide transport and metabolism]
- wcaF (b2054): putative acyl transferase [Function unknown]
- wcaE (b2055): putative colanic acid biosynthesis glycosyl transferase [Function unknown]
- wcaD (b2056): putative colanic acid polymerase [Function unknown]
- wcaC (b2057): putative colanic acid biosynthesis glycosyl transferase [Cell wall/membrane/envelope biogenesis]
- wcaB (b2058): putative colanic acid biosynthesis acyl transferase [Amino acid transport and metabolism]
- wcaA (b2059): putative colanic acid biosynthesis glycosyl transferase [Cell wall/membrane/envelope biogenesis]
- wzc (b2060): protein-tyrosine kinase Wzc [Cell cycle control, cell division, chromosome partitioning]
- wzb (b2061): protein-tyrosine phosphatase [Signal transduction mechanisms]
- wza (b2062): outer membrane polysaccharide export protein Wza [Cell wall/membrane/envelope biogenesis]
- yghA (b3003): NADP(+)-dependent aldehyde reductase [Lipid transport and metabolism]
- bacA (b3057): undecaprenyl pyrophosphate phosphatase [Defense mechanisms]
- crp (b3357): DNA-binding transcriptional dual regulator CRP [Transcription]
- yiaA (b3562): conserved inner membrane protein YiaA [Function unknown]
- yiaB (b3563): conserved inner membrane protein YiaB [Function unknown]
- yjbE (b4026): uncharacterized protein YjbE
- yjbF (b4027): lipoprotein YjbF [Cell wall/membrane/envelope biogenesis]
- yjbG (b4028): capsule biosynthesis GfcC family protein YjbG [Function unknown]
- yjbH (b4029): YjbH family protein [Cell wall/membrane/envelope biogenesis]
